Organism: Dictyostelium discoideum
Source: Gene Ontology annotations
Aspect: biological process
Evidence codes: IBA biological aspect of ancestor

Genes annotated directly (1):
- pfdn5 (prefoldin alpha-like domain containing protein): involved in, IBA

GO term: RNA polymerase III assembly
The aggregation, arrangement and bonding together of a set of components to form the eukaryotic RNA polymerase III complex.
Identifier: GO:1990115
Synonyms: DNA-directed RNA polymerase III complex assembly; RNA Polymerase III complex assembly
Parent terms: is a protein-containing complex assembly
